Osteosarcoma
Homo sapiens, Enrichr library Rare Diseases AutoRIF ARCHS4 Predictions

Set type: genes associated with a disease
Resource: https://amp.pharm.mssm.edu/geneshot/

Genes (200):
ABCC1, ABL1, ACIN1, ACTN1, ACTN4, ACTR2, ADAR, AKT1, AKT1S1, ANAPC2, ANKRD52, AP3D1, APH1A, ARHGEF2, ATXN2L, ATXN7L3, B4GALT5, BAG6, BAX, BLTP2, CAD, CALR, CAPNS1, CARM1, CCAR2,
CCDC71, CENPB, CHERP, CHMP4B, CHPF2, CLCN7, CLUH, CMTR1, CNOT1, CNOT3, CPSF7, CSNK1G2, DAZAP1, DCAF15, DDX54, DHX37, DHX38, DLST, DNM2, DOT1L, EEF2, EHD1, EIF3B, EIF4G1, EIF4H,
ELF4, ERF, FAM120A, FBRS, FBXL19, FLII, FLNA, FUS, GAK, GALNT2, GANAB, GATAD2A, GCN1, GNAI2, GNB2, HCFC1, HDGF, HDLBP, HIRA, HMGXB3, HNRNPL, HNRNPUL1, HTT, HUWE1, ILF3,
INCENP, INF2, INPPL1, INTS1, IRAK1, ISY1-RAB43, KDM5C, KHSRP, KIFC1, KLF16, LAMP1, LASP1, LMNB1, LMNB2, LONP1, LRRC59, MAFG, MAN2B1, MAPKAP1, MAPKAPK2, MAZ, MGAT1, MOGS, MSN, MTA2,
MYBBP1A, MYH9, MYO9B, NACC1, NCAPD2, NCOR2, NDOR1, NDST1, NELFB, NFKB2, NIBAN2, NOP9, NPLOC4, NUCB1, NUP153, OGFR, P4HB, PBX2, PCNX3, PES1, PHRF1, PIEZO1, PIM3, PIP5K1A, PKM,
PLCB3, PLEKHM2, PNPLA6, POLR2A, POM121, PPIF, PPP6R1, PRKCSH, PRPF19, PRPF8, PRRC2A, PSMD3, PTBP1, PTPN1, RAB35, RAB5C, RAD23B, RAPGEF1, RAVER1, RCC2, REXO1, RPS6KA4, RPTOR, SART1, SBF1,
SBNO2, SCAF1, SDF4, SEC16A, SEC61A1, SENP3, SEPTIN9, SETD1A, SF1, SF3A2, SLC39A7, SLC4A2, SLC7A1, SMG5, SND1, SRCAP, SRRM2, SRRT, STRN4, SUPT6H, SURF4, SYMPK, SZRD1, TAF15, TAOK2,
TATDN2, TFE3, TICAM1, TKT, TLN1, TMEM259, TNIP1, TPM4, TRAF7, TRAPPC10, TRIM25, TRIM28, TRRAP, TTYH3, U2AF2, UBE2Z, UBR4, UBTF, UPF1, WDR1, XAB2, ZC3H12A, ZC3H7B, ZDHHC5, ZNF865
